microRNA set: natural killer cell proliferation (GO:0001787)
Species: Homo sapiens
Database: miEAA, GO Annotations indirect mature

microRNAs (104):
- hsa-let-7f-5p
- hsa-miR-124-3p
- hsa-miR-1250-3p
- hsa-miR-125a-3p
- hsa-miR-129-5p
- hsa-miR-1290
- hsa-miR-130b-5p
- hsa-miR-143-5p
- hsa-miR-1468-3p
- hsa-miR-150-5p
- hsa-miR-153-5p
- hsa-miR-186-3p
- hsa-miR-203b-3p
- hsa-miR-214-5p
- hsa-miR-24-3p
- hsa-miR-25-3p
- hsa-miR-26b-5p
- hsa-miR-298
- hsa-miR-3119
- hsa-miR-3149
- hsa-miR-3165
- hsa-miR-3167
- hsa-miR-3187-3p
- hsa-miR-3202
- hsa-miR-331-5p
- hsa-miR-3663-5p
- hsa-miR-3665
- hsa-miR-3675-3p
- hsa-miR-376c-3p
- hsa-miR-378a-5p
- hsa-miR-383-3p
- hsa-miR-3934-5p
- hsa-miR-3944-5p
- hsa-miR-4284
- hsa-miR-4434
- hsa-miR-4435
- hsa-miR-4464
- hsa-miR-4516
- hsa-miR-4531
- hsa-miR-4533
- hsa-miR-4635
- hsa-miR-4666a-5p
- hsa-miR-4678
- hsa-miR-4680-5p
- hsa-miR-4684-5p
- hsa-miR-4701-5p
- hsa-miR-4748
- hsa-miR-4753-3p
- hsa-miR-4755-3p
- hsa-miR-4768-5p
- hsa-miR-4790-3p
- hsa-miR-4802-3p
- hsa-miR-5004-3p
- hsa-miR-501-3p
- hsa-miR-502-3p
- hsa-miR-505-3p
- hsa-miR-5087
- hsa-miR-548ae-3p
- hsa-miR-548ah-3p
- hsa-miR-548aj-3p
- hsa-miR-548aj-5p
- hsa-miR-548am-3p
- hsa-miR-548aq-3p
- hsa-miR-548aw
- hsa-miR-548c-3p
- hsa-miR-548f-5p
- hsa-miR-548g-5p
- hsa-miR-548j-3p
- hsa-miR-548s
- hsa-miR-548x-3p
- hsa-miR-548x-5p
- hsa-miR-5693
- hsa-miR-5703
- hsa-miR-588
- hsa-miR-6079
- hsa-miR-6131
- hsa-miR-615-3p
- hsa-miR-640
- hsa-miR-651-3p
- hsa-miR-6514-3p
- hsa-miR-657
- hsa-miR-6747-3p
- hsa-miR-6759-3p
- hsa-miR-6771-3p
- hsa-miR-6790-3p
- hsa-miR-6811-3p
- hsa-miR-6817-3p
- hsa-miR-6821-3p
- hsa-miR-6833-3p
- hsa-miR-6847-3p
- hsa-miR-6873-3p
- hsa-miR-6880-5p
- hsa-miR-7110-3p
- hsa-miR-7158-3p
- hsa-miR-764
- hsa-miR-767-5p
- hsa-miR-7850-5p
- hsa-miR-7977
- hsa-miR-8068
- hsa-miR-8070
- hsa-miR-8071
- hsa-miR-876-5p
- hsa-miR-877-5p
- hsa-miR-92a-3p
